Organism: Mus musculus
Source: miEAA, miRBase Seed family mature

microRNAs (2):
mmu-miR-500-3p, mmu-miR-501-3p

microRNA set: AUGCACC
